Organism: Homo sapiens
Source: Rat Genome Database Pathway Ontology annotations
Evidence codes: ISO sequence orthology

Genes annotated directly (2):
- LCAT (lecithin-cholesterol acyltransferase): ISO PMID:15280162
- SOAT2 (sterol O-acyltransferase 2): ISO PMID:12217884

Pathway: kidney failure pathway
Renal failure implies the loss of kidney function. It can be acute and rapidly progressing, or chronic with slow progression. Chronic renal failure may involve a number of kidney diseases and end-stage renal failure is the ultimate consequence.
Identifier: PW:0000301
Synonyms: renal failure pathway
Parent terms: is a kidney disease pathway
